ADAMTS20 (Homo sapiens): relations recorded in curated interaction databases

ADAMTS20 interacts with DDX39A (BioGRID) [PMID 32393512]; MYC (IntAct) [PMID 21150319]; NEK4 (IntAct/BioGRID) [PMID 25798074].